N-Phenylthiourea
Homo sapiens, Probes & Drugs

Targets (10):
- HSD17B10 (hydroxysteroid 17-beta dehydrogenase 10): biochemical pActivity 4.6
- LEF: biochemical pActivity 4.5
- PPO1: biochemical pActivity 6.54
- PPO2: biochemical pActivity 6.54
- PPO3: biochemical pActivity 6.54
- PPO4: biochemical pActivity 6.54
- TAS2R38 (taste 2 receptor member 38): agonist; biochemical pActivity 5.68; cellular pActivity 5.7
- TP53 (tumor protein p53): biochemical pActivity 7.4
- TSHR (thyroid stimulating hormone receptor): biochemical pActivity 5.3
- TYR (tyrosinase): inhibitor; biochemical pActivity 5.75; cellular pActivity 5.77
